GOBP_POSITIVE_REGULATION_OF_EMBRYONIC_DEVELOPMENT
Homo sapiens, MSigDB 2026.2.Hs, GO biological process

positive regulation of embryonic development

Exact source: GO:0040019

Members (25):
- B4GALT5 (beta-1,4-galactosyltransferase 5)
- CFL1 (cofilin 1)
- FOXA2 (forkhead box A2)
- KHDC3L (KH domain containing 3 like, subcortical maternal complex member)
- LHX1 (LIM homeobox 1)
- NLRP2 (NLR family pyrin domain containing 2)
- NLRP5 (NLR family pyrin domain containing 5)
- NLRP7 (NLR family pyrin domain containing 7)
- NR2C2 (nuclear receptor subfamily 2 group C member 2)
- OOEP (oocyte expressed protein)
- OSR1 (odd-skipped related transcription factor 1)
- OTX2 (orthodenticle homeobox 2)
- PADI6 (peptidyl arginine deiminase 6)
- PAFAH1B1 (platelet activating factor acetylhydrolase 1b regulatory subunit 1)
- PLCB1 (phospholipase C beta 1)
- RACK1 (receptor for activated C kinase 1)
- RBM19 (RNA binding motif protein 19)
- SCX (scleraxis bHLH transcription factor)
- TENM4 (teneurin transmembrane protein 4)
- TLE6 (TLE family member 6, subcortical maternal complex member)
- UTP25 (UTP25 small subunit processome component)
- WNT1 (Wnt family member 1)
- WNT3A (Wnt family member 3A)
- WNT4 (Wnt family member 4)
- ZBED3 (zinc finger BED-type containing 3)
